Organism: Homo sapiens
Source: Harmonizome dataset HuGE Navigator Gene-Phenotype Associations
Set type: phenotype
Association: gene-phenotype associations by automated GWAS curation
Measurement: genetic association by text-mining

Genes (14):
- BDNF (brain derived neurotrophic factor)
- COMT (catechol-O-methyltransferase)
- CYP2D6 (cytochrome P450 family 2 subfamily D member 6 (gene/pseudogene))
- DRD2 (dopamine receptor D2)
- DRD4 (dopamine receptor D4)
- DRD5 (dopamine receptor D5)
- HTR1D (5-hydroxytryptamine receptor 1D)
- HTR2C (5-hydroxytryptamine receptor 2C)
- HTR4 (5-hydroxytryptamine receptor 4)
- MAOA (monoamine oxidase A)
- OXTR (oxytocin receptor)
- SLC6A2 (solute carrier family 6 member 2)
- SLC6A3 (solute carrier family 6 member 3)
- SLC6A4 (solute carrier family 6 member 4)

Gene list: Attention Deficit and Disruptive Behavior Disorders
